Pathway: PAOs oxidise polyamines to amines
Species: Rattus norvegicus
Database: Reactome, Enrichment Map gene sets
Identifier: 10184399
Note: members projected from human orthologs

Genes (2):
Paox, Smox
